# Single cell expression cluster 53: Late primary spermatocytes - Meiotic division & transition

Organism: Homo sapiens
Source: Human Protein Atlas

Genes (303):
POM121L2, RUMY1, FIP1L1, IL5, DTD2, MGAT4D, H3-5, METTL23, REXO5, KRTAP8-1, SIGLECL1, NEK4, CCDC112, DYDC1, LDHAL6B, CLGN, ADAM18, DUS3L, PLD6, C4orf46, GGA1, TSN, ZNF692, FAM216A, TYSND1,
EXOSC9, MORF4L1, ACTL6A, LDHC, SLC25A31, SPATA22, MBD1, CETN1, CHST1, CSTF1, PCDHB2, SLCO6A1, HDIP1, WDR53, C22orf23, PRKACG, RFPL3, H2AC1, STK31, TDRD1, NDUFAF3, ZPBP2, ALG8, LRWD1, GPANK1,
SLC6A2, HIGD2B, GMPS, ZNF485, MRPL47, CRYZL1, RPL26L1, C9orf57, PFN4, MPV17L, ZC2HC1C, CIAPIN1, HSPA2, CCDC62, RWDD2A, EID3, ART5, CAPN11, DNAJC5G, C8orf88, OPN5, KLHDC2, KRT72, MDH1B, SYPL1,
PLAAT1, PCDHA11, CYB5D2, DNAH8, TM2D1, NKAPL, PBK, ZKSCAN4, SPATA4, SLC25A19, EEF1AKMT2, ADAM30, SLC2A14, MFSD6L, ZMYND12, GPN3, TUBA3D, EXD2, ZNF879, LYRM7, DHX16, ARL14EP, ACTR5, MRPS9, NEK2,
PCDHB6, IFT70A, TESMIN, RBMXL2, APH1B, THUMPD3, FBXO25, MAGEB18, OR56A3, TRIM61, FAM228A, DBF4, INO80C, PSMG2, HASPIN, SAYSD1, OR2J3, TUBA3C, PKDREJ, DNAAF8, ZNF551, ZNF233, POM121L12, ZNF662, ZNF846,
TPRKB, ENSG00000290317, SBF1, SNUPN, C11orf91, YPEL1, DYNLT2, SNRPC, RNF17, PDRG1, SPRYD7, MTNR1A, IFT74, MTX2, SFMBT1, CCT6B, HSF5, TBPL1, RPUSD3, ZNF544, LCA5L, GKAP1, LACTB2, TMPRSS12, HDGFL1,
PFDN6, ADAM2, CHST13, H1-6, C16orf95, PRR19, COX7B2, FKBP6, DRG1, WDR88, MTNAP1, UPF3A, SGO2, RSPH6A, NDUFAF1, PABPC3, AURKC, TDRD12, CCDC42, SCCPDH, TMEM225, TMEM202, GK2, FBXO43, ZBTB32,
SLC9B1, NDUFAF7, PIH1D2, IGHMBP2, AMN1, KDM4D, OR1R1, RBM46, TOE1, RPL39L, DHX58, TUBA3E, WDR87, PSMG1, TBP, SPDYE4, TERB2, NUP62, COX6B2, FMC1, ODF4, PPP1R2B, PPP3R2, ANKRD7, RNF6,
C5orf58, C15orf61, CCDC110, GTF2A2, C1GALT1C1L, HHIPL2, LYAR, PIWIL1, SHCBP1L, GLB1L, NACA2, BBIP1, PIGV, SBNO1, POTED, CPSF3, GJA8, ERFE, KIF4B, SLC2A5, PRPS1L1, SENP1, MOS, LENG1, ETFRF1,
ZNF689, RPL10L, TBL2, TKTL2, LRR1, NME8, ATP5IF1, AARD, C1orf94, C16orf86, HYLS1, ARV1, PCDHB7, TDRD15, POTEC, POTEA, USP29, ZCRB1, CILP2, DDX4, EXD1, RNF113B, WDR5, RNFT1, CCDC83,
MRPL42, SPAG5, BRDT, UBE2L5, RAE1, RANBP3, AC023491.2, YBEY, GLIPR1L1, PCID2, HCFC2, PDHA2, GEMIN4, HENMT1, SPATA16, TEX30, RNF20, GMCL2, C1orf56, KRABD1, CCNA1, LOC100288966, FAM170A, CETN3, GLIPR1L2,
CCDC87, PCDHB5, CRYGC, CATSPERT, CCDC86, MRPL43, COPRS, SAC3D1, MRM3, ATP23, TMEM225B, FAAP24, SYCE3, LRRCC1, TCFL5, CDC14C, EFCAB5, BOLL, THG1L, PDE6D, SEPTIN12, CCDC158, ZWILCH, CCDC38, CMTM2,
DMRTB1, RMP24, LIPT1
